Organism: Homo sapiens
Source: Harmonizome dataset GO Biological Process Annotations
Set type: biological process
Association: gene-biological process associations from curated gene annotations
Measurement: association by literature curation

Genes (13):
SMPDL3B, SMPD1, SPTLC1, SGMS1, SPTLC2, SGMS2, SMPD2, ENPP7, SMPDL3A, CLN3, SMPD3, SAMD8, SMPD4

Gene list: sphingomyelin metabolic process
The chemical reactions and pathways involving sphingomyelin, N-acyl-4-sphingenyl-1-O-phosphorylcholine, any of a class of phospholipids in which the amino group of sphingosine is in amide linkage with one of several fatty acids, while the terminal hydroxyl group of sphingosine is esterified to phosphorylcholine. (Gene Ontology, GO_0006684)
Link: http://amigo.geneontology.org/amigo/term/GO:0006684
